anaphase-promoting complex binding
Dictyostelium discoideum, Gene Ontology annotations

Binding to an anaphase-promoting complex. A ubiquitin ligase complex that degrades mitotic cyclins and anaphase inhibitory protein, thereby triggering sister chromatid separation and exit from mitosis.

Identifier: GO:0010997
Synonyms: APC binding
Parent terms: is a protein-containing complex binding
Aspect: molecular function
Evidence codes: IBA biological aspect of ancestor; IEA electronic annotation

Genes annotated directly (2):
- cdh1 (WD40 repeat-containing protein): enables, IEA; IBA
- cdc20 (WD40 repeat-containing protein): enables, IEA; IBA
